tyrosine biosynthesis
Saccharomyces cerevisiae, YeastCyc, ConsensusPathDB

Genes (4):
- ARO8 (bifunctional 2-aminoadipate transaminase/aromatic-amino-acid:2-oxoglutarate transaminase)
- ARO7 (chorismate mutase ARO7)
- ARO9 (aromatic-amino-acid:2-oxoglutarate transaminase)
- TYR1 (prephenate dehydrogenase (NADP(+)))
